# retinitis pigmentosa 78

Organism: Danio rerio
Source: Alliance of Genome Resources disease annotations
Evidence codes: IEA electronic annotation

A retinitis pigmentosa characterized by central visual disturbance, visual field defects, and nyctalopia that has material basis in homozygous or compound heterozygous mutation in the ARHGEF18 gene on chromosome 19p13.

Associated genes (2):
- arhgef18a (Rho/Rac guanine nucleotide exchange factor 18a): implicated via orthology, IEA based on ARHGEF18 (Hsa)
- arhgef18b (Rho/Rac guanine nucleotide exchange factor 18b): implicated via orthology, IEA based on ARHGEF18 (Hsa)

Identifier: DOID:0061113
Synonyms: RP78
Parent terms: is a autosomal recessive disease; is a retinitis pigmentosa
